CTCF_fibroblast of lung_hg19_5
Homo sapiens, Harmonizome dataset ENCODE Transcription Factor Binding Site Profiles

Set type: transcription factor binding site profile
Association: gene-transcription factor binding site profile associations by binding of transcription factor near transcription start site of gene in cell line
Measurement: transcription factor DNA-binding by ChIP-seq

Genes (2164):
A2ML1, A4GALT, AAA1, AAAS, AADAT, AAK1, AAMDC, AAMP, AANAT, AARS2, AASDHPPT, AASS, AATF, ABCA1, ABCA15P, ABCA17P, ABCA2, ABCA3, ABCB10, ABCB6, ABCB7, ABCB8, ABCC10, ABCC3, ABCC4,
ABCC5, ABCD1, ABCD2, ABCD4, ABCE1, ABHD14A, ABHD14A-ACY1, ABHD14B, ABHD15, ABHD17C, ABHD18, ABHD3, ABHD4, ABHD5, ABHD8, ABI1, ABI2, ABI3BP, ABITRAM, ABLIM3, ABR, ABT1, ABTB2, ABTB3, ACAA1,
ACACA, ACAD11, ACAD8, ACADSB, ACADVL, ACAP3, ACAT1, ACBD4, ACBD5, ACBD6, ACBD7, ACCS, ACER2, ACER3, ACHE, ACIN1, ACKR3, ACOT11, ACOT12, ACOT13, ACOT2, ACOT7, ACOX1, ACOX3, ACP2,
ACP3, ACRV1, ACSF2, ACSL3, ACSL6, ACSS2, ACTA2, ACTB, ACTL10, ACTL6A, ACTL8, ACTMAP, ACTN1, ACTR1A, ACTR1B, ACTR3, ACTR6, ACTR8, ACVR1C, ACVR2A, ACY1, ACYP2, ADA, ADAM12, ADAM15,
ADAM17, ADAM23, ADAM32, ADAM9, ADAMTS1, ADAMTS10, ADAMTS12, ADAMTS14, ADAMTS15, ADAMTS16, ADAMTS17, ADAMTS19, ADAMTS2, ADAMTS3, ADAMTS5, ADAMTS7, ADAMTS8, ADAMTS9, ADAMTS9-AS2, ADAMTSL2, ADAMTSL5, ADAP2, ADCK1, ADCK5, ADCY4,
ADD2, ADGRA3, ADGRB2, ADGRB3, ADGRG3, ADGRL2, ADIRF, ADISSP, ADK, ADM, ADM5, ADNP, ADORA1, ADORA2B, ADPGK, ADPRH, ADPRM, ADPRS, ADRA1B, ADRA1D, ADRA2A, ADRA2B, ADRB3, ADRM1, ADSL,
ADSS1, ADSS2, AEBP1, AFAP1L2, AFF1, AFG3L2, AFMID, AFP, AFTPH, AGA, AGAP1, AGAP3, AGBL3, AGBL5, AGFG1, AGMAT, AGO1, AGO2, AGPAT2, AGPAT5, AGRN, AGTPBP1, AGTRAP, AHCY, AHCYL1,
AHDC1, AHI1, AHNAK, AHSA1, AHSG, AIG1, AIMP2, AIP, AIPL1, AIRIM, AJM1, AJUBA, AK3, AK9, AKAP1, AKAP12, AKAP5, AKAP8L, AKIRIN2, AKR1B1, AKR1B15, AKR1C2, AKR7A2P1, ALAD, ALAS1,
ALCAM, ALDH16A1, ALDH1A2, ALDH1B1, ALDH1L2, ALDH3A2, ALDH3B1, ALDH5A1, ALDH6A1, ALDH7A1, ALDH9A1, ALG10, ALG10B, ALG11, ALG13, ALG1L1P, ALG3, ALG5, ALG6, ALG8, ALG9, ALK, ALKAL2, ALKBH1, ALKBH2,
ALKBH5, ALKBH8, ALMS1, ALOX12P2, ALOXE3, ALPL, ALS2, ALS2CL, AMDHD1, AMER1, AMFR, AMIGO2, AMIGO3, AMPD3, AMZ1, ANAPC1, ANAPC10, ANAPC2, ANAPC5, ANAPC7, ANGEL1, ANGPT1, ANGPTL2, ANGPTL4, ANGPTL5,
ANKAR, ANKFY1, ANKH, ANKIB1, ANKK1, ANKLE1, ANKMY1, ANKRD10, ANKRD11, ANKRD13B, ANKRD13C, ANKRD13D, ANKRD17, ANKRD18A, ANKRD18B, ANKRD18DP, ANKRD19P, ANKRD2, ANKRD20A4P, ANKRD20A5P, ANKRD30BL, ANKRD31, ANKRD34A, ANKRD36, ANKRD36B,
ANKRD39, ANKRD42, ANKRD46, ANKRD50, ANKRD52, ANKRD53, ANKRD6, ANKS6, ANLN, ANO3, ANO6, ANO9, ANP32B, ANP32E, ANTKMT, ANTXR1, ANTXR2, ANXA11, ANXA2P2, ANXA2R, ANXA4, ANXA5, ANXA6, ANXA7, AOC2,
AOX1, AP1AR, AP1G2, AP1S3, AP2A2, AP3B1, AP3M1, AP3M2, AP3S1, AP4B1, AP4E1, AP4M1, AP5M1, AP5S1, APAF1, APBA1, APBA3, APBB1, APBB2, API5, APLF, APLP2, APMAP, APOA1, APOA5,
APOB, APOBEC1, APOBEC3B, APOBEC3C, APOBEC3F, APOE, APOL2, APOL5, APOM, APOO, APP, APRT, AQP3, AQP6, AQP7, AQR, ARAF, ARAP1, ARB2A, ARF1, ARF4, ARF5, ARFGAP2, ARFIP1, ARFRP1,
ARG2, ARHGAP10, ARHGAP12, ARHGAP19, ARHGAP19-SLIT1, ARHGAP20, ARHGAP21, ARHGAP22, ARHGAP24, ARHGAP26, ARHGAP27, ARHGAP29, ARHGAP4, ARHGAP42, ARHGAP6, ARHGDIA, ARHGEF1, ARHGEF12, ARHGEF16, ARHGEF17, ARHGEF2, ARHGEF39, ARHGEF40, ARID1B, ARID2,
ARID4B, ARID5A, ARID5B, ARIH1, ARIH2, ARIH2OS, ARK2N, ARL15, ARL2, ARL2-SNX15, ARL2BP, ARL3, ARL4A, ARL5C, ARL6, ARL6IP1, ARL6IP6, ARL8B, ARMC12, ARMC5, ARMCX5, ARMCX5-GPRASP2, ARMCX6, ARPC1A, ARPC3,
ARPC4, ARPC4-TTLL3, ARPC5, ARPC5L, ARPP19, ARRB1, ARRB2, ARRDC1-AS1, ARRDC3, ARSA, ARSB, ARSI, ARSJ, ARSK, ART4, ARTN, ARV1, ASAH1, ASAP1, ASAP2, ASAP3, ASB6, ASB8, ASB9P1, ASF1A,
ASF1B, ASGR1, ASIC1, ASL, ASNS, ASNSD1, ASPA, ASPHD1, ASTL, ATAD1, ATAD2, ATAD2B, ATCAY, ATE1, ATF1, ATF4, ATF5, ATF6, ATF7IP, ATG101, ATG12, ATG13, ATG16L1, ATG16L2, ATG2A,
ATG3, ATG4C, ATL1, ATL2, ATL3, ATM, ATMIN, ATN1, ATOH7, ATOH8, ATOSA, ATOSB, ATP10D, ATP11A, ATP13A1, ATP1B1, ATP1B3, ATP2B4, ATP5F1D, ATP5F1E, ATP5MC2, ATP5MC3, ATP5ME, ATP5MG, ATP5MJ,
ATP5PF, ATP6V0A1, ATP6V0B, ATP6V0CP3, ATP6V0D1, ATP6V0E1, ATP6V0E2, ATP6V1A, ATP6V1C1, ATP6V1D, ATP6V1F, ATP6V1G1, ATP6V1G2, ATP7A, ATP7B, ATP8A1, ATP8B2, ATP8B3, ATP9A, ATP9B, ATPAF2, ATXN1, ATXN2, ATXN3, ATXN7L1,
ATXN7L2, ATXN7L3, ATXN7L3B, AURKAIP1, AVIL, AVPI1, AVPR1A, AXDND1, AXIN2, AZGP1P1, AZI2, AZIN1, B2M, B3GALNT2, B3GALT4, B3GALT6, B3GAT2, B3GAT3, B3GLCT, B3GNT2, B4GALNT1, B4GALT4, B4GALT6, B9D1, BACC1,
BACE1, BACE2, BACH2, BAG1, BAG2, BAG3, BAHCC1, BAHD1, BAIAP2L1, BAK1, BAMBI, BANF1, BANK1, BANP, BAP1, BARX2, BASP1, BATF2, BATF3, BAX, BAZ1A, BAZ1B, BAZ2A, BBIP1, BBOX1,
BBS1, BBS10, BBS12, BBS4, BBS5, BCAM, BCAP31, BCAR3, BCAS3, BCAS4, BCAT1, BCKDHB, BCL11A, BCL11B, BCL2, BCL2L1, BCL2L11, BCL2L12, BCL2L13, BCL6B, BCL7C, BCLAF1, BCO2, BCR, BCRP2,
BCS1L, BDH2, BDKRB1, BDNF, BDP1, BECN1, BEND3, BEND6, BEST4, BGN, BHLHA9, BHLHE40, BHLHE41, BHMT, BICD1, BICD2, BICDL1, BICDL2, BICDL3P, BIK, BIN1, BIRC2, BIRC3, BIRC7, BIVM,
BLID, BLM, BLOC1S2, BLOC1S3, BLOC1S4, BLVRB, BMF, BMP1, BMPER, BMPR1A, BMPR1B, BNC2, BNIP1, BNIP2, BNIP3, BNIP3L, BOD1, BOD1L1, BOLA3, BOLA3-DT, BOLL, BORCS6, BPGM, BPI, BPIFA2,
BPTF, BRAF, BRAT1, BRCA1, BRD4, BRD7, BRD8, BRF2, BRI3BP, BRINP3, BRIX1, BRK1, BRMS1, BRMS1L, BRPF1, BRPF3, BRWD3, BTBD1, BTBD17, BTBD18, BTBD19, BTBD7, BTC, BTD, BTF3,
BTG1, BTG2, BTN2A1, BTN2A3P, BUB3, BYSL, BZW1, C10orf88, C11orf24, C11orf71, C11orf86, C12orf42, C12orf56, C12orf57, C12orf71, C14orf119, C14orf132, C15orf40, C16orf86, C16orf95, C17orf75, C18orf54, C19orf12, C1GALT1, C1orf115,
C1orf141, C1orf174, C1orf21, C1orf220, C1orf50, C1orf52, C1orf54, C1orf56, C1QB, C1QBP, C1QC, C1QL1, C1QL3, C1QL4, C1QTNF1, C1QTNF3, C1R, C1RL, C1RL-AS1, C1S, C20orf203, C20orf96, C21orf58, C21orf91, C2CD3,
C2CD4A, C2CD5, C2orf42, C2orf66, C3orf18, C3orf36, C3orf49, C4orf33, C4orf36, C4orf46, C5orf15, C5orf22, C6orf120, C6orf141, C6orf62, C6orf89, C7orf57, C8G, C8orf48, C8orf82, C9orf163, C9orf40, C9orf50, CA11, CA13,
CA14, CA2, CAAP1, CAB39, CAB39L, CABCOCO1, CABLES2, CACHD1, CACNA1C, CACNA1S, CACNA2D1, CACNB3, CACYBP, CAD, CADM1, CADM2, CADPS, CADPS2, CAGE1, CALB2, CALCB, CALCRL, CALHM5, CALM2, CALR,
CAMK1G, CAMK2D, CAMK4, CAMLG, CAMTA1, CAMTA2, CAP1, CAPG, CAPN1, CAPN5, CAPN7, CAPRIN2, CAPSL, CAPZA2, CARD6, CARD8, CARD9, CARINH, CARM1, CARNMT1, CARS1, CASD1, CASK, CASKIN1, CASKIN2,
CASP10, CASP2, CASP3, CASP6, CASP7, CASP8, CASP9, CASS4, CATIP, CATSPER4, CATSPERD, CATSPERG, CATSPERT, CAV1, CBFB, CBL, CBLL1, CBLN2, CBR4, CBX2, CBX3, CBX4, CBX6, CBY3, CC2D1B,
CC2D2B, CCBE1, CCDC102A, CCDC107, CCDC110, CCDC124, CCDC127, CCDC142, CCDC144BP, CCDC144CP, CCDC148, CCDC149, CCDC15, CCDC150, CCDC159, CCDC171, CCDC174, CCDC175, CCDC178, CCDC18, CCDC180, CCDC184, CCDC38, CCDC39, CCDC42,
CCDC43, CCDC59, CCDC6, CCDC63, CCDC66, CCDC69, CCDC7, CCDC71L, CCDC73, CCDC77, CCDC8, CCDC80, CCDC83, CCDC85A, CCDC85B, CCDC87, CCDC88A, CCDC88C, CCDC90B, CCDC97, CCDC9B, CCER1, CCL1, CCL27, CCL8,
CCN1, CCN2, CCNA2, CCNB2, CCND1, CCNDBP1, CCNF, CCNH, CCNI2, CCNJ, CCNK, CCNL1, CCNL2, CCNP, CCNT1, CCNT2, CCNYL1, CCP110, CCPG1, CCR1, CCR10, CCR5, CCS, CCT2, CCT3,
CCZ1, CCZ1B, CD14, CD160, CD164, CD209, CD22, CD274, CD276, CD2BP2, CD300LG, CD38, CD44, CD55, CD58, CD6, CD72, CD80, CD82, CD83, CD8A, CDADC1, CDC123, CDC14A, CDC14B,
CDC20, CDC20B, CDC25B, CDC26, CDC27, CDC34, CDC37, CDC37L1, CDC40, CDC42, CDC42BPA, CDC42BPB, CDC42BPG, CDC42EP1, CDC42EP2, CDC42EP4, CDC42SE1, CDC42SE2, CDC7, CDC73, CDCA3, CDCA4, CDCA8, CDH11, CDH13,
CDH22, CDH23, CDH24, CDH4, CDIPT, CDK13, CDK14, CDK15, CDK17, CDK18, CDK20, CDK2AP1, CDK3, CDK5, CDK5RAP1, CDK5RAP3, CDK8, CDK9, CDKL3, CDKL4, CDKN1A, CDKN1C, CDKN2A, CDKN2A-AS1, CDKN2AIP,
CDKN2B, CDKN2B-AS1, CDKN2C, CDKN3, CDNF, CDON, CDR2L, CDRT15P3, CDS1, CDS2, CDV3, CDYL2, CEACAM1, CEACAM3, CEACAM5, CEACAM6, CEACAM8, CEBPA, CEBPB, CEBPD, CEBPE, CEBPG, CECR3, CELF1, CELF5,
CELSR3, CEMIP, CENATAC, CENPA, CENPB, CENPF, CENPH, CENPL, CENPM, CENPN, CENPO, CENPS, CENPS-CORT, CEP104, CEP120, CEP126, CEP135, CEP152, CEP162, CEP20, CEP350, CEP43, CEP44, CEP57, CEP70,
CEP85, CEP95, CERCAM, CERK, CERS1, CES3, CETN4P, CFAP157, CFAP184, CFAP20, CFAP210, CFAP276, CFAP299, CFAP410, CFAP418, CFAP52, CFAP58, CFAP61, CFAP68, CFAP69, CFAP77, CFAP90, CFAP95, CFL1, CFL1P1,
CFLAR, CFLAR-AS1, CFTR, CGB1, CGB7, CGN, CGRRF1, CH25H, CHAC2, CHAF1A, CHCHD10, CHCHD4, CHCHD5, CHCHD6, CHCT1, CHD1L, CHD2, CHD3, CHD4, CHD5, CHD9, CHDH, CHEK1, CHGB, CHL1,
CHLSN, CHMP4A, CHMP4C, CHMP5, CHN1, CHP1, CHPF, CHPT1, CHRM1, CHRNA1, CHRNA5, CHRNA7, CHRNE, CHST11, CHST12, CHST13, CHST15, CHST2, CHST7, CHSY1, CHSY3, CHUK, CIAO1, CIART, CIB1,
CIB2, CIDEB, CILP, CIMIP2C, CIMIP5, CIMIP6, CIRBP, CIRBP-AS1, CIROZ, CISD3, CISH, CITED2, CITED4, CIZ1, CKB, CKS1B, CLASP2, CLCF1, CLCN2, CLCN3, CLCNKB, CLDN1, CLDN11, CLDN2, CLDN23,
CLDN6, CLEC11A, CLEC12B, CLEC14A, CLGN, CLIC4, CLIP1, CLMB, CLN3, CLOCK, CLPB, CLSPN, CLSTN2, CLSTN3, CLTA, CLTB, CLU, CLUHP3, CLUL1, CLXN, CLYBL, CMAHP, CMC2, CMIP, CMKLR1,
CMPK1, CMPK2, CMSS1, CMTM2, CMTM3, CMTM4, CMTM7, CMTM8, CMTR2, CNDP2, CNEP1R1, CNIH1, CNKSR2, CNKSR3, CNN3, CNNM2, CNNM3, CNNM4, CNOT10, CNOT11, CNOT2, CNOT4, CNOT6L, CNOT8, CNPPD1,
CNPY1, CNPY4, CNTD1, CNTFR, CNTN5, CNTNAP1, CNTNAP4, CNTROB, COA1, COA3, COA5, COBLL1, COG1, COG2, COG3, COG8, COIL, COL11A1, COL12A1, COL13A1, COL14A1, COL16A1, COL18A1, COL19A1, COL1A1,
COL1A2, COL20A1, COL21A1, COL22A1, COL23A1, COL26A1, COL27A1, COL2A1, COL4A1, COL4A2, COL5A1, COL5A2, COL6A2, COL6A4P1, COL7A1, COL8A1, COL8A2, COL9A2, COLCA1, COLEC11, COMMD2, COMMD6, COMMD7, COMMD8, COMTD1,
COPA, COPE, COPG2, COPS4, COPS5, COPS7B, COPS8, COPZ1, COPZ2, COQ10A, COQ10B, COQ2, COQ5, COQ8B, CORIN, CORO1C, CORO2A, CORO2B, CORO7, CORO7-PAM16, COTL1, COX11, COX14, COX15, COX20,
COX6A1, COX6C, COX7A2L, COX7B, COXFA4L3, CPE, CPEB2, CPEB3, CPED1, CPN2, CPNE2, CPNE3, CPNE4, CPNE7, CPNE8, CPS1-IT1, CPSF1, CPT1C, CPZ, CRABP2, CRACR2A, CRB2, CRBN, CRCP, CREB1,
CREB3, CREB3L1, CREB3L2, CREB3L4, CREB5, CREBBP, CREBRF, CREBZF, CREG2, CRELD1, CREM, CRH, CRIM1, CRIP1, CRIP3, CRIPT, CRISPLD1, CRK, CRKL, CRLF3, CRTC1, CRY1, CRY2, CRYBA2, CRYBB2P1,
CRYBG1, CRYM, CRYZ, CS, CSDE1, CSF1, CSF3, CSHL1, CSK, CSMD3, CSNK1A1, CSNK1G1, CSNK2A2, CSPP1, CSRP1, CSRP2, CST9, CSTF2, CSTF3, CT45A6, CT62, CTBP2, CTCF, CTDSPL2, CTHRC1,
CTIF, CTNNA1, CTNNA2, CTNNA3, CTPS1, CTR9, CTRL, CTSA, CTSO, CTTNBP2, CTTNBP2NL, CTU1, CTXN1, CUL4A, CUL5, CUTA, CUTC, CUX1, CWC27, CXADR, CXCL1, CXCL12, CXCL2, CXCL3, CXCL5,
CXCR4, CXorf58, CXorf66, CXXC1, CXXC5, CYB561, CYB561D1, CYB5A, CYB5D1, CYB5R1, CYB5R4, CYBRD1, CYC1, CYFIP2, CYP1B1, CYP20A1, CYP26C1, CYP27B1, CYP3A7, CYP46A1, CYP4V2, CYP51A1, CYP7B1, CYREN, CYRIB,
CYSTM1, CYTH3, CYTH4, CYTL1, D2HGDH, DAAM1, DAAM2, DAB1, DAB2, DAB2IP, DACT3, DAD1, DAGLA, DALRD3, DAPK1, DAPK2, DAPK3, DARS2, DAZAP1, DAZAP2, DBIL5P, DBP, DCAF12, DCAF15, DCAF17,
DCAF5, DCAF6, DCC, DCLK2, DCLK3, DCLRE1B, DCLRE1C, DCTD, DCTN1, DCTN6, DCTPP1, DCUN1D4, DCXR, DDAH1, DDAH2, DDB2, DDHD1, DDI2, DDIT3, DDIT4, DDOST, DDR2, DDX10, DDX11, DDX18,
DDX19B, DDX20, DDX21, DDX23, DDX27, DDX3X, DDX41, DDX46, DDX47, DDX49, DDX5, DDX50, DDX55, DDX6, DDX60, DEAF1, DECR1, DECR2, DEDD, DEDD2, DEF6, DEF8, DEFB132, DEK, DENND1A,
DENND1C, DENND2C, DENND3, DENND4B, DENND6B, DENR, DEPDC1, DEPDC1B, DEPDC5, DEPP1, DEPTOR, DESI2, DET1, DFFB, DGAT1, DGAT2, DGKA, DGKD, DGKH, DHDDS, DHRS13, DHRS4, DHRS4-AS1, DHRS4L1, DHRS7,
DHTKD1, DHX29, DHX34, DHX35, DHX36, DHX8, DHX9, DIAPH1, DIO3, DIP2B, DIPK1A, DIPK2A, DIRAS2, DIRAS3, DIRC3, DISC1, DISP1, DISP2, DKK1, DKK2, DKKL1, DLC1, DLEC1, DLEU1, DLG4,
DLK2, DLL3, DLL4, DLX2, DLX3, DMAC2, DMAC2L, DMAP1, DMC1, DMD, DMTN, DMXL2, DNAAF2, DNAAF3, DNAAF9, DNAH10, DNAH11, DNAH7, DNAI7, DNAJB14, DNAJB2, DNAJC10, DNAJC11, DNAJC15, DNAJC16,
DNAJC22, DNAJC6, DNASE1, DNER, DNLZ, DNM1, DNM2, DNMBP, DNMT3A, DNPEP, DNPH1, DNTTIP1, DOC2GP, DOCK3, DOCK4, DOCK5, DOCK6, DOK2, DOP1A, DPAGT1, DPCD, DPEP3, DPF2, DPF3, DPH1,
DPH3, DPH6, DPH7, DPP3, DPP8, DPP9, DPY19L1, DPYSL3, DPYSL5, DRAM1, DRC12, DRC2, DRC8, DRD1, DRD3, DRG2, DROSHA, DSEL, DSN1, DTD1, DTL, DTWD1, DTWD2, DTX4, DUSP1,
DUSP10, DUSP11, DUSP12, DUSP13B, DUSP16, DUSP18, DUSP23, DUSP28, DUSP4, DUSP5, DUSP7, DUT, DVL1, DYNC1LI2, DYNC2H1, DYNLL1, DYNLL2, DYRK2, DYRK3, DZIP1L, E2F1, E2F2, E2F3, E4F1, EAF1,
EARS2, EBF2, ECE2, ECHDC2, ECI1, ECSIT, EDAR, EDEM2, EDIL3, EDN1, EDN2, EEA1, EEF1D, EEF2, EEF2K, EEIG2, EFCAB10, EFCAB11, EFCAB12, EFEMP2, EFHD1, EFNA4, EFNB1, EFNB2, EFR3B,
EGFEM1P, EGFLAM, EGLN2, EGR1, EGR2, EGR3, EHBP1L1, EHD1, EHD2, EHD3, EHD4, EHMT1, EI24, EID1, EID2, EID2B, EIF1, EIF1AD, EIF1B, EIF2A, EIF2B2, EIF2B4, EIF2B5, EIF2D, EIF2S1,
EIF2S2, EIF2S3, EIF3F, EIF3G, EIF3J, EIF4A1, EIF4E, EIF4E2, EIF4EBP1, EIF4EBP3, EIF4ENIF1, EIF4H, EIF5, EIF5B, ELAVL3, ELF3, ELF4, ELF5, ELFN1, ELFN2, ELK4, ELL, ELL2, ELL3, ELMO1,
ELMO3, ELMOD1, ELMOD2, ELN, ELOF1, ELOVL1, ELOVL2, ELOVL4, ELOVL7, ELP3, ELP6, EMC9, EME2, EMID1, EMILIN1, EMILIN3, EML3, EML5, EML6, EMP1, EMP2, EMSY, ENC1, ENDOD1, ENDOG,
ENG, ENKD1, ENO1, ENO1-AS1, ENOPH1, ENOSF1, ENOX1, ENPP1, ENTPD3-AS1, ENTPD4, ENTPD6, ENTPD7, ENTREP2, ENTREP3, EOGT, EOLA2, EOMES, EP300, EPAS1, EPB41L2, EPB41L4A, EPB41L4A-AS1, EPB41L4B, EPB42, EPC1,
EPC2, EPCIP-AS1, EPDR1, EPHA1, EPHA2, EPHA4, EPHA6, EPHA7, EPHB1, EPHB2, EPHB3, EPHB4, EPHB6, EPHX1, EPHX4, EPM2A, EPM2AIP1, EPN1, EPN3, EPO, EPOR, EPPIN, EPPIN-WFDC6, EPRS1, EPS8,
EPS8L2, ERAL1, ERAP1, ERBB2, ERBB3, ERBIN, ERC1, ERCC4, ERCC5, ERCC6, ERCC6L2, ERGIC1, ERI2, ERICH6, ERLIN1, ERLIN2, ERMARD, ERMN, ERMP1, ERN1, ERP29, ERVK13-1, ESAM, ESCO1, ESPL1,
ESPN, ESR2, ESRP1, ESRRA, ESS2, ESX1, ESYT1, ESYT2, ETFB, ETFDH, ETHE1, ETNPPL, ETS2, ETV1, ETV6, ETV7, EVA1C, EVC, EVC2, EVI5L, EWSAT1, EXD1, EXD3, EXO1, EXOC5,
EXOC7, EXOG, EXOSC1, EXOSC3, EXOSC6, EXOSC8, EXT2, EXTL3, EYA1, EYA3, EYA4, EZH1, F10, F11R, F2R, F2RL1, F5, FA2H, FAAP100, FABP5, FABP6, FADS1, FADS2, FAF1, FAF2,
FAHD2A, FAM107A, FAM107B, FAM111A, FAM111B, FAM114A2, FAM117A, FAM117B, FAM124A, FAM131C, FAM133B, FAM13B, FAM149A, FAM151B, FAM156A, FAM162A, FAM162B, FAM167A, FAM167B, FAM171A1, FAM171A2, FAM171B, FAM177B, FAM184A, FAM193B,
FAM194C, FAM199X, FAM201A, FAM20A, FAM20C, FAM215A, FAM216A, FAM217B, FAM220A, FAM221A, FAM225A, FAM225B, FAM227B, FAM228A, FAM229B, FAM241A, FAM241B, FAM32A, FAM3C, FAM43A, FAM47E-STBD1, FAM50B, FAM53B, FAM66B, FAM66C,
FAM66D, FAM76A, FAM76B, FAM78B, FAM86EP, FAM89B, FAM8A1, FAN1, FANCC, FANCF, FANCI, FANCL, FANCM, FANK1, FAR1, FAS, FAS-AS1, FASN, FASTKD5, FAT1, FAT4, FAXC, FAXDC2, FBL, FBN2,
FBXL14, FBXL19-AS1, FBXL7, FBXL8, FBXO11, FBXO16, FBXO17, FBXO30, FBXO31, FBXO33, FBXO34, FBXO38, FBXO4, FBXO41, FBXO42, FBXO43, FBXO46, FBXO47, FBXO48, FBXO6, FBXO7, FBXO8, FBXO9, FBXW5, FCHO2,
FCHSD2, FCN3, FDPS, FDXACB1, FECH, FEM1A, FEM1B, FERMT1, FERMT2, FERMT3, FES, FFAR1, FGD6, FGF1, FGF10, FGF11, FGF14, FGF14-IT1, FGF17, FGF18, FGF19, FGF2, FGF20, FGF5, FGF7,
FGF8, FGF9, FGFBP2, FGFBP3, FGFR1, FGFR4, FHIP2A, FHL3, FHOD1, FHOD3, FIBCD1, FIBIN, FIBP, FICD, FIG4, FIGLA, FIGN, FIMP1, FIS1, FITM2, FJX1, FKBP10, FKBP11, FKBP14, FKBP3,
FKBP5, FKBP7, FLI1, FLJ21408, FLJ25758, FLJ33534, FLJ36777, FLJ42351, FLJ42393, FLJ42627, FLJ45513, FLNA, FLNB, FLOT2, FLRT2, FLRT3, FLT3LG, FLVCR1, FLVCR1-DT, FLVCR2, FMC1, FMN2, FMNL2, FMNL3, FMO4,
FMO5, FMOD, FNBP1, FNDC1, FNDC3A, FNDC3B, FNDC4, FNDC5, FNDC8, FNTA, FNTB, FOSB, FOXA1, FOXA2, FOXA3, FOXC1, FOXC2, FOXD2, FOXF1, FOXF2, FOXJ3, FOXK1, FOXK2, FOXL2, FOXL2NB,
FOXM1, FOXN2, FOXO1, FOXQ1, FOXS1, FPGS, FRA10AC1, FRAS1, FRAT2, FREM2, FRG1, FRG1BP, FRK, FRMD3, FRMD4B, FRMD5, FRMD6-AS1, FRRS1, FRS2, FRS3, FRY, FSBP, FSCN2, FSD1L, FSIP2,
FST, FSTL4, FYB2, GARIN1A, GASK1B, GOLM2, GON7, GPAT4, GRK2, HDHD5, HDHD5-AS1, HOATZ, HPF1, HROB, HYCC1, HYCC2, IFT38, IL40, INAVA, INKA1, INKA2, INSYN2A, INSYN2B, INTS15, KCNJ5-AS1,
KNL1, LINC01621, LINC02210, LINC02716, LINC02870, LINC02872, LINC02875, LINC02908, LINC02913, LINC03040, LRATD1, LRATD2, LRRC8C-DT, MACIR, MAIP1, MIDEAS, MINDY1, MINDY2, MINDY4, MIR1915HG, MIR646HG, MISO1, MIX23, MRNIP, MTNAP1,
MTRES1, MUCL3, MYG1, NALF1, NALF2, NAXD, NCBP3, NHSL1-AS1, NIBAN2, NKAPD1, ODAD1, ODAD3, ODAPH, ODR4, OTULINL, PABIR1, PCOTH, PGCKA1, PHETA2, PIERCE1, PKD1L1-AS1, POLR1G, POPDC1, POPDC1-AS1, POU2AF3,
PPP3CA-DT, PRMT2IP, RAB5IF, RBIS, RETREG2, RETREG3, REX1BD, RIGI, RIPOR3, RRM2, RTL10, RTL8A, S1PR3, SACK1D, SACK1H, SAXO5, SGF29, SHLD2P3, SLIRP-OT1, SMIM29, SNHG32, SPACDR, SPMIP4, STMP1, STUM,
TAFA2, TAFA3, TAFA5, TASOR2, TCIM, TEDC1, TENT5A, TENT5C, TEX55, TIMCC, TLCD3B, TLE5, TMEM121B, TMEM250, TMEM266, TMEM267, TOGARAM1, TRIR, TRMO, TSLIG3A, TSLIG3B, TSLIG3C, TSPOAP1, UQCC4, UTP25,
VCF1, VCF2, VEGFD, VMA22, VPS35L, VSIR, WHRN, XTBD1, YJU2, YWHAH-AS1, ZBED11, ZFTA, ZFTRAF1, ZNF22-AS1
